Impatiens necrotic spot virus: curated Gene Ontology annotations
Source: UniProt-GOA
Evidence codes: ISS sequence or structural similarity

host cell Golgi membrane (cellular component, GO:0044178)
- GP (Envelopment polyprotein): located in, ISS

host cell endoplasmic reticulum membrane (cellular component, GO:0044167)
- GP: located in, ISS

virion membrane (cellular component, GO:0055036)
- GP: located in, ISS
